Set: basomedial amygdaloid nucleus, posterior part
Species: Mus musculus (genes given as human orthologs)
Database: Harmonizome dataset Allen Brain Atlas Adult Mouse Brain Tissue Gene Expression Profiles
Set type: tissue
Association: gene-tissue associations by differential expression of gene across tissues
Measurement: gene expression by in situ hybridization

High expression (652):
ACVR2A, MEIG1, CHMP2B, CBR4, LYPD1, KLRG1, EXOC7, L2HGDH, SMOC1, NKAIN2, RPS6KB1, DIO3, OXTR, BCL2L2, UXS1, KCTD6, ANKLE2, ACTG1, TNFSF4, PCSK9, EIF4EBP2, ROR1, CFAP276, CSRNP2, GINS3,
NIFK, ZXDC, TRHR, GRHL1, KCNC4, NEGR1, ILKAP, PPP1R7, ARHGEF7, B3GNT4, ZNF395, MAGEB5, PTPN1, CPLX4, POLR2K, FAM241B, MDP1, CLDN19, SERP2, NECTIN1, PRR3, CDH4, ZDHHC6, EGLN2, SLC2A3,
YIPF5, THRA, TAS1R2, LMAN2L, HNF1B, EIF2AK3, NXNL1, GARIN1B, ERLEC1, SSR3, MTERF4, EIF2B2, RFX3, KLK9, ULBP1, FBXL6, PLXND1, NR2F1, POGLUT2, ZFAND5, SNRNP27, BLCAP, OR1N2, CCDC42, FEM1A,
PTBP3, OR2T1, LPL, CALHM5, AUP1, GATB, DCAF7, KCTD4, SMPD4, NCAM2, KBTBD7, CEP55, ATP2B4, PPP4R3B, MET, CAMK2D, XPO7, VPS4A, IKZF3, MCEE, KRAS, AUTS2, SLC25A43, ASCC2, XDH,
RBM26, MACIR, SLC4A10, ALG14, NKAP, PINX1, GABRA3, EFTUD2, PTRH2, PLCZ1, COL23A1, STC2, CHIC2, GNPNAT1, FAM181B, ILF2, SHPK, PRKAR1A, FBXO6, RGL1, CCN3, TEX10, ZDHHC21, PI15, GPR85,
THBS3, SHTN1, EPB41L4B, AP5M1, XRCC6, NFYB, ZNF148, HBS1L, NFU1, PXDN, HPS1, SERTM1, ARHGEF28, GALNT18, ZNF706, RAX, PLEKHF2, PLA2G15, B4GALNT3, ACTN4, OTULINL, CHCHD6, NAA40, ABHD16A, SEC63,
DNAJC16, ECHDC2, PRKCZ, PDC, CRNKL1, EPB42, PLPPR1, SWI5, CDH13, EXOSC6, PDCD4, TMEM9B, SORBS2, C12orf57, CCND2, SLC16A14, CDH7, NHSL1, TOMM6, IFT52, NABP2, PKP1, RBM10, CDKN2C, LAMB3,
BNC1, FBXL16, SSTR1, GNPAT, JPH4, MRPS31, MARCHF9, TCEAL5, HTR3A, YPEL1, IRF4, DNAJB11, LSM12, YWHAB, FNDC4, MAPK8IP2, CENPN, ACOT12, TRPC4AP, CARM1, DKC1, DDAH2, CHST1, MMRN1, CCDC60,
KIF23, XPOT, CRIM1, RREB1, BRINP3, GMIP, HAUS8, TSPAN13, PCYOX1, ZNRF2, TPRG1, RAB27A, RAB24, ABHD17C, MACROD2, SMAD3, CNOT9, GRXCR2, COMMD10, PRKCI, PPP2CA, NRAS, RGS18, DPPA2, AASDH,
IFT38, TTC28, MZB1, GABRA2, PAPSS2, LHX2, DCLRE1C, SNU13, RETREG2, AK5, CDRT4, PEA15, ZFP37, AP1G2, KCNV2, TAOK1, TFDP1, SHMT1, TM9SF2, FOXO1, CYP8B1, RIOK3, CNOT1, CMTR1, LHFPL1,
C8orf34, DPY30, HEMK2, CFAP53, NOP16, EFNA1, PPOX, RNF2, GPS2, KIAA0753, RAMP1, NOL11, BCORL1, COG3, RPL22, CCDC137, CRACR2A, PAK3, ZFP92, SBSN, QTRT1, FAM149B1, TWSG1, TGM5, GFM2,
SRSF6, COL20A1, APH1A, HRAS, PCGF1, PLA2G2C, VTI1B, NCBP1, HDAC4, PRELID2, ATG10, TRAF1, UCMA, TMEM39B, CD2BP2, NLGN3, FBXO21, FAM110C, ZP2, TTC14, FILIP1, PTPRK, LOC102723545, NVL, CHL1,
YAP1, RSRC1, SIDT1, MRPL52, TLX1, TNPO3, LY6H, OOSP2, IL27, GLCE, AP1S1, WTIP, CPD, CHEK1, SDC3, SOAT1, ALKBH2, CADPS2, POMK, PCDH19, CRTC2, GTF2E1, ARL5B, FGF2, ZNF787,
YBX2, UCP2, LCMT1, FGD4, SPACA1, DSC3, HNRNPK, MYH11, ELMO2, FETUB, ZNF250, RNF121, CLIP4, TFPT, PTX3, RMND1, ZRANB3, GRK3, HNRNPUL2, KLK7, GTF2F2, PCNA, ZNF593, CCNE1, UHRF2,
RTF2, TMEM263, ABCE1, FBF1, TOP2B, SLC75A1, PRG2, ANKRA2, CD28, AIF1L, PROZ, TRH, GALNT16, BTK, ANGPT2, SH3PXD2A, ERCC3, MXD4, SLC2A10, TRUB1, CORO1A, DHRS11, YIPF4, ZBTB33, POC1A,
SHCBP1L, PIF1, CRISPLD1, N4BP2L2, CRB1, ARMC10, ZCCHC3, FANCE, TSR3, VLDLR, YKT6, SAMD12, PALMD, KCNG3, SMC2, ABCA8, CCL4, SYN2, MIOS, NME8, PRKD2, CBX3, PEX5, C1QTNF7, FOXJ3,
RPUSD1, VPS16, UNCX, CYB5B, RNF224, RGS14, MTFP1, SELENOT, PDK1, DIABLO, CPA3, CSTPP1, KLB, HINFP, PCGF6, FIBCD1, INTS13, PGBD1, ACSM5, KIF18A, SPPL3, TMEM52B, MRPL11, MYL6, FYCO1,
TMEM138, ABR, CRIPT, HLCS, ARF3, ZDHHC5, PECR, CCDC169, RASAL1, ATP12A, EPHB4, ANKRD17, HPCAL4, PLEK2, MAS1, ZNF226, XKR4, EIF3I, DHX30, ELF2, KRT23, SLIT3, TRPC7, RIOX2, HMCN1,
NOTCH1, FGD2, TPP1, ST3GAL1, TAF9, NAA20, VPS54, RNF130, ARMH3, ZNF613, GRIA3, CDH16, ACTN1, FHIP1A, KRT12, DMBT1, USP16, CLSPN, RMND5B, LY96, GPATCH8, RBFOX1, CHKA, DCTPP1, SLK,
NMT2, EEFSEC, SLTM, CUZD1, NLE1, GPRIN1, EMC3, ARMC7, MIP, MBTD1, NT5DC2, COLGALT1, SMPDL3B, TIMP2, DPP10, WDR13, GAL3ST3, ZNF473, SPATA19, B3GALNT1, ZNF316, GALNT11, ENTPD6, DOK3, HOXA7,
PRR12, USP53, BUD13, ZKSCAN8, PRPH2, CYP3A5, USH1C, SAA1, SPATC1, PHYHIP, TRAPPC6B, RTP4, FGF14, CSNK2B, GORAB, MPDZ, CBL, ERN2, FBXO42, TNRC6C, HOXD1, OGFOD1, ANKRD61, CCNB3, TSPAN31,
NAA60, RNF167, SIX1, EDAR, RUNX3, CROCC, LMO7, RCC1, FGF13, TIMM17B, GRAMD2A, TRMT5, CCDC148, MEMO1, POLR3C, QSOX2, MPHOSPH6, TMC1, CCDC83, SLC17A4, PRKAG2, ARSA, ASTN1, YME1L1, CMBL,
TGFBR1, FOXB1, DYNC1LI1, HSD3B7, STYK1, COL7A1, A1CF, CPB2, PRPH, USP10, NPTX1, IL18BP, TMEM9, B4GALT6, RHBDD1, NSG2, SLCO2B1, TOX3, KNG1, ZNF362, SLC44A4, MARCHF6, FUT2, ZNF623, HSBP1,
FLOT1, STIM1, EFL1, CPNE6, EIF4E3, GRIN2D, PTPN6, UNC5A, NADK, KLHL34, ELK1, CLEC4G, FGF20, MRPL36, CEP20, GET4, LRRC57, RDH12, SHMT2, PDZRN4, ATF7IP2, CHMP1A, NUCB2, PLSCR3, NACC1,
CCDC54, BEX1, RPL5, RILPL2, VPS11, PFKFB4, MAPK1, ERC2, SGIP1, TCEAL9, CWC25, LIME1, OMA1, WIPF1, GCC2, SMURF2, IL18, TPM3, SPRYD4, TECPR2, OGA, HSD17B10, PIP5K1B, PATJ, VPS37B,
ASCC3, PTPRO, ESPNL, OTOF, NEURL1, ANKS1B, MTPAP, ARPP21, TRAFD1, ARHGAP19, DGKG, DDN, DENND10, CRYZL1, C9orf43, DNER, TRIM24, SFRP5, SCYL1, RAPGEF4, CPNE2, GADL1, RAB12, ARL13A, OLFM1,
FGF3, MUC5B

Low expression (872):
NMRAL1, MRPS11, SLC35E2B, FMO3, BCL6B, PTGDS, STK33, HAS3, A4GALT, HIVEP1, KRT31, NAGS, CEBPG, ALPI, ZSCAN5B, PAK4, G6PD, FPR2, CAVIN4, H3C15, PADI2, CCDC120, NPHS1, EPAS1, AWAT2,
CD109, SAMD10, AGTRAP, PALS2, GSR, RBPJL, METRN, PRDX1, SORBS3, GP2, ZIC5, ADAMTSL3, DNAAF9, PSMB6, NIPSNAP2, CA14, TANGO6, TPRKB, ITGA5, PHF5A, SYDE1, ADSS1, LGMN, PIRT, PPP1R21,
TMEM65, ACBD7, CLVS1, SLC20A2, FUNDC2, CDYL2, SLC38A2, DRC11, TJP2, LGI3, COX6A1, PKN3, SBK3, QRICH2, ADHFE1, STK24, PLCB4, OSTF1, TRMU, MBIP, NDUFAF8, PDCD6IP, PAQR8, RASA4, LYZ,
SLC25A39, DTWD2, DENND5B, ATP8B1, TPST2, C9orf50, PAQR5, LRRC10B, HEMGN, HCN2, DEPTOR, ZAN, DIP2B, DNAI2, VCL, SERPINB1, CDR2L, TMEM250, ITGA7, UBA7, SNUPN, HCN3, UGT8, LPO, DGKI,
PHACTR4, GTPBP8, CLDN12, PCDHB8, ARHGEF10L, TUBB1, CNTN6, ENDOG, VWF, AHNAK, VWA8, DNAJC5B, WDCP, SUCLG1, CFH, CIB1, LRIG3, NR1H2, NUS1, OR10J5, CCM2, LGI4, ITFG2, ZNF567, KLK6,
FN3K, NALCN, FAM163A, CLUH, H1-6, ZBTB7B, UROD, GOLPH3, DOCK11, HIP1R, KIF13A, ARRDC5, CLDN11, ANXA5, MAP2K6, ATXN7, POM121L2, DISP1, ZNF251, PMP22, KCNJ10, CLEC4D, LRG1, LIN54, KCNA2,
SYTL2, BLOC1S4, MKRN3, CAVIN1, RPRD1B, TIFA, OPALIN, LRRC8C, ERN1, WDR54, PTRH1, SFXN5, UQCR10, TMEM169, RTN4IP1, SCRN1, PDP2, NFATC2, GTSE1, PPP1R14A, KRTCAP3, TTBK2, RNF144A, SPATA3, PPIE,
PLEKHG3, GPR179, AZIN2, C1orf198, PATL2, RBPMS, PLS1, BOK, PTGER1, DDIT3, IFNGR1, KLC4, KCTD20, KBTBD12, LRCOL1, CCR10, PPTC7, SLC25A42, GBGT1, GAREM2, PLBD2, SLC1A2, SNX19, SLC16A1, CREG1,
SHROOM4, INAVA, RAB44, SOX15, SCN1A, SAT1, CDADC1, SGCZ, CYP27A1, OR4K5, SLC25A25, CRYGN, PSAT1, MSI1, SEPTIN4, C9orf72, CHCHD10, NUP54, FAF2, LPAR6, TIMP3, LYPLA1, NOTCH2, C4orf36, FADS6,
PSEN2, SEPTIN7, TRIM66, LTC4S, SOX13, GRM3, TCHP, UQCC6, STIP1, DNAH7, ABCB9, NDUFA12, CNTN2, LAMA3, H1-3, NPC1, DRAXIN, SCGN, ENPP2, TPH1, CD3G, RBM48, PLEKHH1, CA2, HJURP,
CRYAB, RCC2, NDRG1, POU2F3, GRIP2, CLIC4, AKAP12, CENPP, KIF5A, SLAIN2, BPNT1, CNDP1, CDX4, ENPP1, PRR9, WDR25, PHLPP1, H2AJ, DNAJC25, CARMIL1, SLC2A1, CLEC5A, FAM170B, RHOA, HOXA10,
PHACTR3, TRIM36, NUDT18, PSMA6, GRAMD2B, FAM227A, ANGPTL2, PSMB9, KCNH2, ELOVL5, EMC8, GSN, OR52L1, B3GALNT2, TTK, ARHGAP30, HEMK1, PCYOX1L, CSRP1, NAXE, SC5D, SOD3, MSANTD3, MOG, ITGB4,
TNNT1, MVB12A, SPAST, NANOS3, SLC6A13, CFL2, RASL12, TPRA1, MAGEA10, PC, CTSV, SCN4B, NIF3L1, SGK1, NANOS1, ANXA1, FYB1, NTRK1, SPESP1, CD14, PLIN3, SUFU, HORMAD1, DDX11, FA2H,
MOBP, CPEB2, VEGFB, CHCHD3, PLCXD2, CLSTN2, HPSE, SCRN2, SHC1, SNAPIN, PLEKHG2, CCN2, TTYH2, ACADL, OR4N5, NEIL1, DESI1, CRPPA, PNKP, MBP, CARMIL2, EPS15, ARHGEF15, ISCA2, ATP6V1H,
DSCC1, FHOD3, MAG, CDT1, FAN1, B4GALT4, ODAD4, KCNIP4, VIM, BAZ2B, PLSCR5, EIF2S2, EPHB1, FAM78B, MPHOSPH10, LYNX1, DOCK8, EPB41L3, NDUFAF5, ESYT1, CREG2, PHGDH, ACSS2, JUP, CACNA2D2,
CLDN22, CCDC97, CCDC191, ZCCHC17, PHYH, FGF18, NTN4, ABCC4, IGSF9B, LHFPL6, TSTD2, COASY, MCM8, MAP7D2, ADAM23, MAF1, COL11A2, CD151, RCAN2, PHOSPHO1, UBE2U, SDAD1, MIER1, STXBP3, MLPH,
CD9, SCNM1, KCNJ8, ITGA8, CNNM2, TUBA3E, EYA4, IDO1, CENPO, SLC30A10, NAA30, EGFLAM, MYO1A, TNS1, TTPA, INPP5A, RAD50, NXPH4, TMEM41B, SLC12A2, CLEC14A, CERS2, NDUFA10, DCP1B, TMX3,
NRG3, ZBTB12, SLU7, LRRC24, TPGS1, TBC1D15, GUSB, TOM1L2, IK, PLEKHM3, MANSC4, PRAM1, IFNLR1, SYNPO2L, RPS6KB2, KLHL1, LTAP1, DEGS1, CCP110, LOC100129924, HADHB, PIDD1, VSIG10L, ACSL3, ST6GALNAC4,
ASPA, CDH20, N4BP3, ATRX, PNN, BEND5, PPP2R1A, ACBD3, CHCHD7, PRKCB, GNGT1, ASB10, SHE, IGFBP2, LLGL1, RPH3A, SIT1, HAUS1, GATM, RINT1, MAP4K4, CCDC61, SSPN, ZPBP, PEX13,
ISCU, MALSU1, FNDC5, NDUFB5, DNTTIP2, TSC22D3, MRPL13, GLUL, PSMC6, CYP2R1, IQSEC3, EYA3, CPTP, LPAR1, RIMOC1, CPM, ATP1B3, SCRT1, ITGB1, TBC1D9B, OPN3, SUCLA2, CAPN2, PCYT2, POLDIP2,
TSPAN17, PTAR1, RNF166, TAGLN3, FRMD4B, FERMT3, MMP25, ZCRB1, LPCAT1, COX5A, SPATA31F1, TTLL10, RINL, IMPDH1, RASGRP2, PEX16, PTGFR, GPX2, SOS2, CTNNAL1, SLC44A1, TSSK1B, NOD1, SEC24A, RBMS1,
TNNT2, MOV10L1, ERBB3, CDC50B, PPP2R5D, CCDC116, RAD17, RBM3, ERGIC2, MAP4K2, PIR, NSD2, NDUFAB1, MCAM, CD63, GLB1L, KLHL29, ZDHHC9, PLEKHD1, NCF4, ATP1A4, LCT, MEIS3, FGFR2, MRPS28,
FMNL3, KLF15, CCR4, CIB3, KIFC3, MUL1, ATOSB, GRHL2, COMTD1, SESTD1, RND2, RPS20, CNN3, GPX4, NFASC, SH3TC2, CASP8, AIFM1, APLP2, COX7A1, VEGFD, EIF4B, SLC25A10, SLC39A13, ABCA7,
ODAM, LIPM, PTCHD1, GIP, PAX4, CFAP161, LOC101929469, PBDC1, TLCD3B, DLST, PUS7L, SLC12A3, MYF5, HELQ, RAB33A, COL4A5, SEPTIN3, SPEN, SENP5, CBX8, LRRC55, PLCL1, PLOD1, CCR6, NSMAF,
OR51E1, CORO6, B4GALNT2, DRC7, IAH1, CRYGS, PDE12, MAGEE1, LRP2BP, ITCH, FGF16, COPA, HAUS2, FBXO3, CRYBA2, LIG4, FAM170A, SAR1B, TMEM87B, SALL4, AGXT2, KRT222, CLDND1, TBX22, FAM184A,
TMEM95, CEP43, PIP5KL1, TREML1, ONECUT1, S100A4, MAP7D3, PIM3, UQCRHL, REG1B, EOGT, PSTK, ERICH6B, FASTKD2, NTAQ1, USP6NL, TSPAN2, ELOVL6, LOC102723903, BMF, H1-2, UTF1, ATP13A2, TIMM10, TONSL,
FFAR3, SH2D3C, ARL2BP, QDPR, CXCL6, PAQR7, EIF1B, GNB3, LARP4, FSD1, HR, CD93, TIRAP, STRIP2, PRPF18, IL6ST, CDH19, MORF4L1, CPEB3, ASPNAT, KLHL9, SERPINA5, CLDN23, PPP1R27, SACK1D,
CAT, RNF13, ERVFRD-1, LCN9, PTTG1, TMEM89, SLC22A8, OARD1, USP43, SMARCA5, CTSC, HAO1, ITGAX, ZBTB7A, LRCH2, HFM1, LMTK1, RGS11, COX7B, TJP3, ERMARD, KLF3, SLC45A4, FNBP1, P2RY1,
TMEM171, NOS2, CCDC184, KCNA7, AIG1, TMEM67, NHERF1, LETM2, DHDDS, CDR2, PRDX4, TCF7L1, OCIAD1, EFS, SOWAHB, YES1, PANK4, LOC100129361, GPR107, SNX14, MEIOB, YTHDC1, BAZ2A, SNX9, CXXC5,
PPARD, CTNS, TIMM23, C14orf93, PLA2G2D, SEMA3D, ULK1, ZNF3, RUSC1, CYB5D1, TM9SF4, LOC101928991, ACTR5, CTDSP1, ARHGAP5, ANO10, COQ9, ARHGEF10, HSD17B7, COQ10B, ABHD10, IDH2, HSPA9, DYNC1I1, SMARCC2,
NDUFB8, SACK1C, PCDHGB3, PTX4, ZNF385B, PRDM11, PSMB1, P2RY13, MARK4, ELP1, SCAMP1, ZNF91, USP33, SNRNP35, OBSCN, RPL24, TMEM192, COPS9, GJC3, LOC100507656, CYP24A1, COX4I1, PCDHB15, IRGQ, PTN,
SERPINF1, NT5C1A, EVI2A, SLC7A1, CHRNE, MRPL19, ZC4H2, NRSN1, MCPH1, DENND6A, FBXO32, RNF112, PREX2, MMEL1, DENND4C, TCIRG1, PARP12, CFAP126, HCFC1R1, ENPEP, PDE1C, GMNN, ARHGAP12, RPP30, SLC38A5,
MYO1D, NRIP2, IL36B, CARD6, NUDT5, CD164L2, GOLIM4, ATOX1, MROH1, DYRK1B, PARVB, BEND3, ELOVL1, KCNH8, ANKRD34B, ST8SIA1, DIS3, NDUFA8, PPA1, ELAVL2, MAGEB1, RGMA, FANCC, ENPP6, CRBN,
TST, ATG3, PIGZ, PAPPA2, SSC5D, ACP6, ABCA1, FDXACB1, ATP6V1G3, RAP1GAP, GPATCH11, HBP1, FST, FNDC9, TTF2, CKM, DCAF8, SPAG16, EDIL3, PRPSAP2, BCLAF3, UBXN1, OMP, C9orf152, KCNMB2,
CMTM5, SIRT2, OR52B4, THUMPD2, UBASH3B, PRND, DEPDC5, MICAL3, PIEZO1, GFRAL, GSDME, PPP2R5B, PPM1N, DKK4, IDE, XPO6, OAT, TSPAN12, SIK3, CHODL, DCTN1, RWDD4
